Compound: CGS-27023A
Species: Homo sapiens
Database: DSigDB
Evidence: Therapeutic Target Database

Inhibitor (13):
- MMP14 (matrix metallopeptidase 14)
- MMP7 (matrix metallopeptidase 7)
- ADAM10 (ADAM metallopeptidase domain 10)
- CA9 (carbonic anhydrase 9)
- ADAMTS4 (ADAM metallopeptidase with thrombospondin type 1 motif 4)
- CA2 (carbonic anhydrase 2)
- MMP8 (matrix metallopeptidase 8)
- MMP3 (matrix metallopeptidase 3)
- MMP13 (matrix metallopeptidase 13)
- MMP2 (matrix metallopeptidase 2)
- ADAM17 (ADAM metallopeptidase domain 17)
- MMP9 (matrix metallopeptidase 9)
- MMP1 (matrix metallopeptidase 1)
